Transcription factor: Hira (histone cell cycle regulator)
Species: Mus musculus
Database: TransmiR v3, ChIP-seq

Level 1: binding at a predicted promoter (2):
mmu-mir-101c, mmu-mir-6236
